Candidatus Solibacter usitatus Ellin6076: curated Gene Ontology annotations
Source: UniProt-GOA
Evidence codes: ISS sequence or structural similarity

glycerol kinase activity (molecular function, GO:0004370)
- glpK (Glycerol kinase): enables, ISS

glycerol metabolic process (biological process, GO:0006071)
- glpK: involved in, ISS
